Organism: Saccharomyces cerevisiae S288C
Source: Gene Ontology annotations
Aspect: biological process
Evidence codes: IBA biological aspect of ancestor; IMP mutant phenotype; IPI physical interaction; NAS non-traceable author statement

Genes annotated directly (7):
- BEM4 (Bem4p): involved in, IMP PMID:8754840; IPI with RHO1 PMID:8754840
- HOF1 (formin-binding protein HOF1): involved in, NAS PMID:24895401
- IQG1 (Iqg1p): involved in, NAS PMID:24895401
- MLC1 (Mlc1p): involved in, NAS PMID:24895401
- ROM1 (Rho family guanine nucleotide exchange factor ROM1): involved in, IBA
- ROM2 (Rho family guanine nucleotide exchange factor ROM2): involved in, IBA
- TUS1 (Rho family guanine nucleotide exchange factor TUS1): involved in, IBA

Complexes and other annotated entities (1):
- MIH complex: involved in, NAS PMID:24895401

Further genes annotated to more specific terms (22):
MSG5, YPK1, AZF1, SIT4, NCE102, PKC1, SLT2, STT4, CBK1, RNT1, MKK1, SMI1, GSR1, BCK1, MKK2, RHO1, SSD1, LRG1, BAG7, SNG1, SAC7, YPK2

GO term: regulation of cell wall organization or biogenesis
Any process that modulates the frequency, rate or extent of cell wall organization or biogenesis.
Identifier: GO:1903338
Synonyms: regulation of cell wall organisation or biogenesis; regulation of cell wall organization or biogenesis at cellular level; regulation of cellular cell wall organisation or biogenesis; regulation of cellular cell wall organization or biogenesis
Parent terms: is a regulation of cellular process
Regulates: regulates cell wall organization or biogenesis
Child terms with annotated genes: regulation of fungal-type cell wall biogenesis (1); regulation of fungal-type cell wall organization (21); regulation of cell wall (1->3)-beta-D-glucan biosynthetic process (3)
